Organism: Macaca mulatta
Source: Gene Ontology annotations
Aspect: biological process
Evidence codes: IEA electronic annotation

Genes annotated directly (2):
- PDK1 (pyruvate dehydrogenase kinase 1): involved in, IEA
- PDK3 (pyruvate dehydrogenase kinase 3): involved in, IEA

GO term: hypoxia-inducible factor-1alpha signaling pathway
The series of molecular signals mediated by hypoxia-inducible factor (HIF1) in response to lowered oxygen levels (hypoxia). Under hypoxic conditions, the oxygen-sensitive alpha-subunit of hypoxia-inducible factor (HIF)-1 dimerizes with a HIF1-beta subunit (also called ARNT or aryl-hydrocarbon-receptor nuclear translocator), translocates to the nucleus and activates transcription of genes whose products participate in responding to hypoxia.
Identifier: GO:0097411
Synonyms: HIF1alpha pathway; hypoxia-inducible factor signaling; hypoxia-inducible factor-1alpha signalling pathway
Parent terms: is a intracellular signal transduction; part of cellular response to hypoxia
